# Complete Hydatidiform Mole

Organism: Homo sapiens
Source: Harmonizome dataset DisGeNET Gene-Disease Associations
Set type: disease
Association: gene-disease associations curated from genetic association studies
Measurement: genetic association by data aggregation from genome-wide association and other genetic association studies

Genes (58):
- BCL2 (BCL2 apoptosis regulator)
- BCR (BCR activator of RhoGEF and GTPase)
- CDKN1C (cyclin dependent kinase inhibitor 1C)
- CGA (glycoprotein hormones, alpha polypeptide)
- CGB3 (chorionic gonadotropin subunit beta 3)
- CGB5 (chorionic gonadotropin subunit beta 5)
- CGB8 (chorionic gonadotropin subunit beta 8)
- CHM (CHM Rab escort protein)
- CIB2 (calcium and integrin binding family member 2)
- CORO1A (coronin 1A)
- CTNNB1 (catenin beta 1)
- CTSD (cathepsin D)
- DAB2 (DAB adaptor protein 2)
- DOC2A (double C2 domain alpha)
- EGF (epidermal growth factor)
- EGFR (epidermal growth factor receptor)
- ENPEP (glutamyl aminopeptidase)
- ERBB2 (erb-b2 receptor tyrosine kinase 2)
- ERBB3 (erb-b2 receptor tyrosine kinase 3)
- ERC1 (ELKS/RAB6-interacting/CAST family member 1)
- HLA-A (major histocompatibility complex, class I, A)
- HLA-B (major histocompatibility complex, class I, B)
- HLA-DOA (major histocompatibility complex, class II, DO alpha)
- HOPX (HOP homeobox)
- HSPA5 (heat shock protein family A (Hsp70) member 5)
- IGF1 (insulin like growth factor 1)
- IGF2 (insulin like growth factor 2)
- JAKMIP2 (janus kinase and microtubule interacting protein 2)
- KCNG4 (potassium voltage-gated channel modifier subfamily G member 4)
- KDELR1 (KDEL endoplasmic reticulum protein retention receptor 1)
- KHDC3L (KH domain containing 3 like, subcortical maternal complex member)
- LGALS14 (galectin 14)
- LIF (LIF interleukin 6 family cytokine)
- LNPEP (leucyl and cystinyl aminopeptidase)
- MEI1 (meiotic double-stranded break formation protein 1)
- MLH1 (mutL homolog 1)
- MMP2 (matrix metallopeptidase 2)
- MSH2 (mutS homolog 2)
- NLRP7 (NLR family pyrin domain containing 7)
- NME1 (NME/NM23 nucleoside diphosphate kinase 1)
- PEG3 (paternally expressed 3)
- PGM1 (phosphoglucomutase 1)
- PHLDA2 (pleckstrin homology like domain family A member 2)
- PROK1 (prokineticin 1)
- PSMB9 (proteasome 20S subunit beta 9)
- PTEN (phosphatase and tensin homolog)
- REC114 (REC114 meiotic recombination protein)
- RNH1 (ribonuclease/angiogenin inhibitor 1)
- SMUG1 (single-strand-selective monofunctional uracil-DNA glycosylase 1)
- SPP1 (secreted phosphoprotein 1)
- TNFRSF1A (TNF receptor superfamily member 1A)
- TNFRSF25 (TNF receptor superfamily member 25)
- TNFSF14 (TNF superfamily member 14)
- TOP6BL (TOP6B like initiator of meiotic double strand breaks)
- TP53 (tumor protein p53)
- TWIST1 (twist family bHLH transcription factor 1)
- ZFP36L2 (ZFP36 like 2 zinc finger CCCH-type)
- ZNF248 (zinc finger protein 248)

Link: https://www.disgenet.org/browser/0/1/0/C0678213
